Organism: Mus musculus
Source: Enrichr library MGI Mammalian Phenotype Level 4 2024
Set type: genes associated with a phenotype
Resource: http://www.informatics.jax.org/

Genes (25):
Mymx Stac3 Agrn Wt1 Ezh2 Lhx4 Nedd4l Mnx1 Srsf5 Madd Hat1 Abca3 Igf1 Dph1 Snx5 Clec1b Slc32a1 Nabp2 Fstl1 Anp32b Syk Gskip Hhip Mrap Borcs5

Gene set: Primary Atelectasis MP:0010819
